Organism: Mus musculus
Source: miEAA, miRWalk GO mature

microRNAs (46):
mmu-let-7b-5p, mmu-mir-100, mmu-miR-122-5p, mmu-miR-124-3p, mmu-miR-128-3p, mmu-mir-132, mmu-miR-132-3p, mmu-miR-134-5p, mmu-miR-136-5p, mmu-miR-139-5p, mmu-miR-145a-5p, mmu-miR-146a-5p, mmu-miR-149-5p, mmu-miR-150-5p, mmu-miR-15a-5p, mmu-miR-17-5p, mmu-miR-181a-5p, mmu-miR-184-3p, mmu-miR-190a-5p, mmu-miR-19b-3p, mmu-miR-1a-3p, mmu-miR-210-3p, mmu-miR-219a-5p, mmu-miR-223-3p, mmu-miR-24-3p,
mmu-miR-26a-5p, mmu-miR-296-5p, mmu-miR-297a-5p, mmu-miR-29b-3p, mmu-miR-301b-3p, mmu-miR-30e-5p, mmu-miR-31-5p, mmu-miR-324-3p, mmu-miR-340-5p, mmu-miR-34a-5p, mmu-miR-34b-5p, mmu-miR-362-5p, mmu-miR-425-5p, mmu-miR-451a, mmu-miR-470-5p, mmu-miR-471-5p, mmu-miR-486a-5p, mmu-miR-541-5p, mmu-miR-758-3p, mmu-miR-7b-5p, mmu-miR-9-5p

microRNA set: GO0009790 embryo development
